GO term: receptor diffusion trapping
Species: Rattus norvegicus
Database: Gene Ontology annotations
Description: The process by which a membrane receptor, diffusing freely within the plasma membeane, becomes trapped in some plasma membrane region. This can happen when a receptor bind, directly or indirectly, to some component of the underlying matrix.
Identifier: GO:0098953
Parent terms: is a localization within membrane
Child terms with annotated genes: neurotransmitter receptor diffusion trapping (8)
Aspect: biological process
Evidence codes: ISO sequence orthology

Genes annotated directly (1):
- Tspan9 (tetraspanin 9): acts upstream of or within, ISO

Further genes annotated to more specific terms (8):
Slc12a5 Cacng7 Shisa6 Cacng5 Cacng8 Cacng3 Cacng4 Cacng2
